cellular response to insulin stimulus (GO:0032869)
Mus musculus, miEAA, GO Annotations mature

microRNAs (2):
- mmu-miR-103-3p
- mmu-miR-107-3p
